Organism: Homo sapiens
Source: Enrichr library BioPlex 2017
Set type: proteins that physically interact with the named protein or belong to its complex
Resource: http://bioplex.hms.harvard.edu/

Genes (50):
FAM120A, MRPL35, MTERF3, MRPL28, LARP1, PLOD1, STRBP, PRMT8, UPF1, DNTTIP2, MRPL32, MRPL4, PAIP2, MRPS18A, HNRNPR, MRPS35, FARS2, HNRNPA1L2, RBMS1, RPS3, SUPV3L1, MRPL10, YARS2, RPS27A, MRPL13,
RALY, MEPCE, RPS15, MRPS9, MRPL52, PAIP2B, NGRN, MRPL57, RPS15A, MRPS7, DHX30, MCAT, DUSP11, FASTKD2, MRPL1, RPS3A, DAP3, PTCD1, LARP1B, MRPL3, MOV10, MALSU1, ZFR, THAP12, TRUB2

Set: HNRNPA1
